GO term: glial cell growth
Species: Gallus gallus
Database: Gene Ontology annotations
Description: Growth of glial cells, non-neuronal cells that provide support and nutrition, maintain homeostasis, form myelin, and participate in signal transmission in the nervous system.
Identifier: GO:0042065
Parent terms: is a developmental cell growth; part of gliogenesis
Aspect: biological process
Evidence codes: IEA electronic annotation

Genes annotated directly (1):
- PRICKLE1 (prickle planar cell polarity protein 1): involved in, IEA
